Organism: Homo sapiens
Source: Harmonizome dataset Pathway Commons Protein-Protein Interactions
Set type: interacting protein
Association: protein-protein associations from low-throughput or high-throughput protein-protein interaction data
Measurement: association by data aggregation

Genes (8):
- DMRTB1 (DMRT like family B with proline rich C-terminal 1)
- E2F1 (E2F transcription factor 1)
- GNAI2 (G protein subunit alpha i2)
- GNAZ (G protein subunit alpha z)
- MMS19 (MMS19 cytosolic iron-sulfur assembly component)
- RBPMS (RNA binding protein, mRNA processing factor)
- SIX1 (SIX homeobox 1)
- SIX4 (SIX homeobox 4)

Set: EYA2
EYA transcriptional coactivator and phosphatase 2. This gene encodes a member of the eyes absent (EYA) family of proteins. The encoded protein may be post-translationally modified and may play a role in eye development. A similar protein in mice can act as a transcriptional activator. Alternative splicing results in multiple transcript variants, but the full-length natures of all of these variants have not yet been determined. [provided by RefSeq, Jul 2009] (NCBI Entrez Gene Database, 2139)
Link: http://www.ncbi.nlm.nih.gov/gene/2139
